# Columella

Organism: Homo sapiens
Source: Enrichr library Jensen COMPARTMENTS
Set type: proteins located in a subcellular compartment
Resource: http://compartments.jensenlab.org/

Genes (23):
A1BG, AGTR1, ARL2, CALM1, CALM2, CALM3, CD34, CEP63, CHST14, DCN, GPSM2, GUSB, KNL1, LBX1, MCPH1, NMUR2, PEG10, PTPRM, SLC20A1, SPEG, THOC6, TMEM54, TNFRSF10B
